Organism: Homo sapiens
Source: Probes & Drugs

Targets (9):
- ALDH1A1 (aldehyde dehydrogenase 1 family member A1): biochemical pActivity 5.6
- CYP3A4 (cytochrome P450 family 3 subfamily A member 4): biochemical pActivity 5.6
- MAPK1 (mitogen-activated protein kinase 1): biochemical pActivity 5.2
- NPC1 (NPC intracellular cholesterol transporter 1): biochemical pActivity 5.45
- RAB9A (RAB9A, member RAS oncogene family): biochemical pActivity 5.4
- RORC (RAR related orphan receptor C): biochemical pActivity 4.9
- SMN1 (survival of motor neuron 1, telomeric): biochemical pActivity 4.8
- TP53 (tumor protein p53): biochemical pActivity 4.9
- TSHR (thyroid stimulating hormone receptor): biochemical pActivity 4.7

Compound: PD227790
